Organism: Mus musculus
Source: Alliance of Genome Resources curated wild-type expression
Aspect: anatomical structure

Genes expressed here (224):
- Cep152: (TS23, RNA in situ) PMID:21267068
- Psd2 (pleckstrin and Sec7 domain containing 2): (TS23, RNA in situ) PMID:15836626; (TS21, RNA in situ) PMID:15836626
- Tgfbr3: (TS23, RNA in situ) PMID:21267068
- Npr3: (TS23, RNA in situ) PMID:21267068
- Fam161a: (TS23, RNA in situ) PMID:21267068
- Nbl1: (TS23, RNA in situ) PMID:21267068
- Agbl4: (TS23, RNA in situ) PMID:21267068
- Serhl (serine hydrolase-like): (TS23, RNA in situ) PMID:21267068
- Frmpd4: (TS23, RNA in situ) PMID:21267068
- 1700003E16Rik: (TS23, RNA in situ) PMID:21267068
- Myo7a: (TS23, RNA in situ) PMID:21267068
- Plac9: (TS23, RNA in situ) PMID:21267068
- Epb41l4a: (TS23, RNA in situ) PMID:21267068
- Dnali1: (TS23, RNA in situ) PMID:21267068
- Tpd52l1: (TS23, RNA in situ) PMID:21267068
- Sgk1: (TS23, RNA in situ) PMID:21267068
- Mir449c: (TS23, RNA in situ) PMID:21267068
- Atp11c: (TS23, RNA in situ) PMID:21267068
- Fam81b: (TS23, RNA in situ) PMID:21267068
- Fam81a: (TS23, RNA in situ) PMID:21267068
- Ugt1a7c: (TS23, RNA in situ) PMID:21267068
- Igf2r: (TS23, RNA in situ) PMID:21267068
- Myb: (TS23, RNA in situ) PMID:21267068
- Sned1: (TS23, RNA in situ) PMID:21267068
- Gsta4: (TS23, RNA in situ) PMID:21267068
- Hydin: (TS23, RNA in situ) PMID:21267068
- Galnt7: (TS23, RNA in situ) PMID:21267068
- Plin3: (TS23, RNA in situ) PMID:21267068
- Ndrg2: (TS23, RNA in situ) PMID:21267068
- Clybl (citrate lyase beta like): (TS23, RNA in situ) PMID:21267068
- Dnah12: (TS23, RNA in situ) PMID:21267068
- Ift122: (TS23, RNA in situ) PMID:21267068
- Brme1: (TS23, RNA in situ) PMID:21267068
- Dtna: (TS20, immunohistochemistry) PMID:15261837
- Tctn3: (TS23, RNA in situ) PMID:21267068
- Dynlt3: (TS23, RNA in situ) PMID:21267068
- Slco1a5: (TS23, RNA in situ) PMID:21267068
- Mir448: (TS23, RNA in situ) PMID:21267068
- Slc16a2: (TS23, RNA in situ) PMID:21267068
- C1qtnf5: (TS23, RNA in situ) PMID:21267068
- Pbxip1: (TS23, RNA in situ) PMID:21267068
- Lgmn: (TS23, RNA in situ) PMID:21267068
- Dnah6: (TS23, RNA in situ) PMID:21267068
- Pcnx1: (TS23, RNA in situ) PMID:21267068
- Cfap44: (TS23, RNA in situ) PMID:21267068
- Pde6c: (TS23, RNA in situ) PMID:21267068
- Mir34b: (TS23, RNA in situ) PMID:21267068
- Bphl: (TS23, RNA in situ) PMID:21267068
- Tmem138: (TS23, RNA in situ) PMID:21267068
- Lratd2: (TS23, RNA in situ) PMID:21267068
- Npnt: (TS23, RNA in situ) PMID:21267068
- Kif6: (TS23, RNA in situ) PMID:21267068
- Ccno: (TS23, RNA in situ) PMID:21267068
- Nsun7: (TS23, RNA in situ) PMID:21267068
- Bmp6: (TS21, RNA in situ) PMID:9187146
- Slc5a6: (TS23, RNA in situ) PMID:21267068
- Slc23a2: (TS23, RNA in situ) PMID:21267068
- Crocc: (TS23, RNA in situ) PMID:21267068
- Pole2 (polymerase (DNA directed), epsilon 2 (p59 subunit)): (TS23, RNA in situ) PMID:21267068
- Mxd3 (Max dimerization protein 3): (TS23, RNA in situ) PMID:21267068
- Mdfic: (TS23, RNA in situ) PMID:21267068
- Slc31a1: (TS23, RNA in situ) PMID:21267068
- Drc7: (TS23, RNA in situ) PMID:21267068
- Cfap298: (TS23, RNA in situ) PMID:21267068
- Bmp2: (TS21, RNA in situ) PMID:9187146
- Slc16a9: (TS23, RNA in situ) PMID:21267068
- Wdpcp: (TS23, RNA in situ) PMID:21267068
- Hmgcs2: (TS23, RNA in situ) PMID:21267068
- Lrpap1: (TS23, RNA in situ) PMID:21267068
- Acaa2: (TS23, RNA in situ) PMID:21267068
- Bmp7: (TS21, RNA in situ) PMID:9187146
- Cyb561: (TS23, RNA in situ) PMID:21267068
- Cdc45: (TS23, RNA in situ) PMID:21267068
- Hdc: (TS23, RNA in situ) PMID:21267068
- Ppp1r9a (protein phosphatase 1, regulatory subunit 9A): (TS23, RNA in situ) PMID:21267068
- Alk: (TS22, immunohistochemistry) PMID:16458083; (TS21, immunohistochemistry) PMID:16458083
- Efhb: (TS23, RNA in situ) PMID:21267068
- Spint2: (TS23, RNA in situ) PMID:21267068
- Arf6: (TS21, RNA in situ) PMID:15836626; (TS23, RNA in situ) PMID:15836626
- Phactr2: (TS23, RNA in situ) PMID:21267068
- Clec10a: (TS22, immunohistochemistry) PMID:9613827
- Map3k19: (TS23, RNA in situ) PMID:21267068
- Prkci: (TS22, RNA in situ) PMID:16931174
- Drc3: (TS23, RNA in situ) PMID:21267068
- Slc4a10: (TS23, RNA in situ) PMID:21267068; (TS20, RNA in situ) PMID:15567717
- Smim14: (TS23, RNA in situ) PMID:21267068
- Bmp5 (bone morphogenetic protein 5): (TS21, RNA in situ) PMID:9187146
- Dnai4: (TS23, RNA in situ) PMID:21267068
- A2m: (TS23, RNA in situ) PMID:21267068
- Enpp2: (TS20, RNA in situ) PMID:10473125; (TS22, RNA in situ) PMID:10473125; 3 more
- Notch2 (notch 2): (TS23, RNA in situ) PMID:21267068
- Smim5: (TS23, RNA in situ) PMID:21267068
- Mtch1: (TS23, RNA in situ) PMID:21267068
- Lpl: (TS23, RNA in situ) PMID:21267068
- Frem2 (Fras1 related extracellular matrix protein 2): (TS23, RNA in situ) PMID:21267068
- Firre: (TS23, RNA in situ) PMID:21267068
- Cldn2: (TS23, RNA in situ) PMID:21267068
- Kif27: (TS23, RNA in situ) PMID:21267068
- Pwwp3b: (TS23, RNA in situ) PMID:21267068
- Slc16a10: (TS23, RNA in situ) PMID:21267068
- Slc5a3: (TS23, RNA in situ) PMID:21267068
- Plekhg3: (TS23, RNA in situ) PMID:21267068
- Htra1: (TS23, RNA in situ) PMID:21267068
- Pdlim5: (TS23, RNA in situ) PMID:21267068
- Cdc40: (TS23, RNA in situ) PMID:21267068
- Mospd1: (TS23, RNA in situ) PMID:21267068
- Itpr1: (TS23, RNA in situ) PMID:21267068
- Tmtc1: (TS23, RNA in situ) PMID:21267068
- Wls: (TS22, RNA in situ) PMID:20549736; (TS22, immunohistochemistry) PMID:20549736; 1 more
- Kif9: (TS23, RNA in situ) PMID:21267068
- Cfap45: (TS23, RNA in situ) PMID:21267068
- Lmx1a: (TS23, RNA in situ) PMID:21267068
- Lama5: (TS23, RNA in situ) PMID:21267068
- Gpx7: (TS23, RNA in situ) PMID:21267068
- Dusp14: (TS23, RNA in situ) PMID:21267068
- Dnah9: (TS23, RNA in situ) PMID:21267068
- Atp1b1: (TS23, RNA in situ) PMID:21267068
- Bmp4: (TS21, RNA in situ) PMID:9187146
- Tpm1: (TS23, RNA in situ) PMID:21267068
- Zfp579: (TS23, RNA in situ) PMID:21267068
- Trp73: (TS23, RNA in situ) PMID:21267068
- Hpgd: (TS23, RNA in situ) PMID:21267068
- Fam167a: (TS23, RNA in situ) PMID:21267068
- Pdgfa: (TS23, RNA in situ) PMID:21267068
- Ccdc180: (TS23, RNA in situ) PMID:21267068
- Armc2: (TS23, RNA in situ) PMID:21267068
- Ak9: (TS23, RNA in situ) PMID:21267068
- Krt18: (TS23, RNA in situ) PMID:21267068
- Slc13a4: (TS23, RNA in situ) PMID:21267068
- Serpinb1a: (TS23, RNA in situ) PMID:21267068
- Pcp4l1: (TS20, RNA in situ) PMID:15053978
- Asb4: (TS23, RNA in situ) PMID:21267068
- Ttll5: (TS23, RNA in situ) PMID:21267068
- Ccdc40: (TS23, RNA in situ) PMID:21267068
- Mir34c: (TS23, RNA in situ) PMID:21267068
- Ugt1a6a: (TS23, RNA in situ) PMID:21267068
- Cfap126: (TS23, RNA in situ) PMID:21267068
- Hfe: (TS23, RNA in situ) PMID:21267068
- D430018E03Rik: (TS23, RNA in situ) PMID:21267068
- Fras1: (TS23, RNA in situ) PMID:21267068
- Iqgap1: (TS23, RNA in situ) PMID:21267068
- Mir449b: (TS23, RNA in situ) PMID:21267068
- Hus1: (TS23, RNA in situ) PMID:21267068
- Cd82: (TS23, RNA in situ) PMID:21267068
- Naga: (TS23, RNA in situ) PMID:21267068
- Wnt1: (TS21, RNA in situ) PMID:9362461
- Col4a1: (TS23, RNA in situ) PMID:21267068
- Tmem254: (TS23, RNA in situ) PMID:21267068
- Nr2f2: (TS22, RNA in situ) PMID:7947324
- Ca12: (TS23, RNA in situ) PMID:21267068
- Ccn4: (TS23, RNA in situ) PMID:21267068
- Ttr: (TS20, RNA in situ) PMID:14507778; (TS23, RNA in situ) PMID:21267068
- Rnaset2a: (TS23, RNA in situ) PMID:21267068
- Smpd1: (TS23, RNA in situ) PMID:21267068
- Slc27a1: (TS23, RNA in situ) PMID:21267068
- Mlf1: (TS23, RNA in situ) PMID:21267068
- Hsp90aa1: (TS23, RNA in situ) PMID:21267068
- Casp7: (TS23, RNA in situ) PMID:21267068
- Ahcyl2: (TS23, RNA in situ) PMID:21267068
- Slc7a10: (TS23, RNA in situ) PMID:21267068
- Drc1: (TS23, RNA in situ) PMID:21267068
- Mllt3: (TS21, knock-in reporter) PMID:19000783
- Id1: (TS22, RNA in situ) PMID:1426618
- Slc29a4: (TS23, RNA in situ) PMID:21267068
- Itga8 (integrin alpha 8): (TS23, RNA in situ) PMID:21267068
- Usp32: (TS23, RNA in situ) PMID:21267068
- Cfap70: (TS23, RNA in situ) PMID:21267068
- Baiap2l1 (BAI1-associated protein 2-like 1): (TS23, RNA in situ) PMID:21267068
- Wfikkn2: (TS23, RNA in situ) PMID:21267068
- Tnfaip8: (TS23, RNA in situ) PMID:21267068
- Fxyd1: (TS23, RNA in situ) PMID:21267068
- Rd3: (TS23, RNA in situ) PMID:21267068
- Cfap65: (TS23, RNA in situ) PMID:21267068
- Slc4a5: (TS23, RNA in situ) PMID:21267068
- Slc24a5: (TS23, RNA in situ) PMID:21267068
- Cep126: (TS23, RNA in situ) PMID:21267068
- Eno4: (TS23, RNA in situ) PMID:21267068
- Nek5: (TS23, RNA in situ) PMID:21267068
- Spa17: (TS23, RNA in situ) PMID:21267068
- S100a4: (TS23, RNA in situ) PMID:21267068
- Dpyd: (TS23, RNA in situ) PMID:21267068
- Apod: (TS20, RNA in situ) PMID:11744388
- Cxcr2: (TS21, immunohistochemistry) PMID:11444905
- Cd81: (TS23, RNA in situ) PMID:21267068
- Ezr: (TS23, RNA in situ) PMID:21267068
- Fat1: (TS20, RNA in situ) PMID:10741417
- Col15a1: (TS23, RNA in situ) PMID:21267068
- Gtf2ird1: (TS23, RNA in situ) PMID:21267068
- Slc16a12: (TS23, RNA in situ) PMID:21267068
- Myo5b: (TS23, RNA in situ) PMID:21267068
- Plekha4 (pleckstrin homology domain containing A4): (TS23, RNA in situ) PMID:21267068
- Tmem72: (TS23, RNA in situ) PMID:21267068
- Foxj1: (TS23, RNA in situ) PMID:21267068
- Atp11a: (TS23, RNA in situ) PMID:21267068
- Sh3d19: (TS23, RNA in situ) PMID:21267068
- Syt9: (TS23, RNA in situ) PMID:21267068
- Rsph3b: (TS23, RNA in situ) PMID:21267068
- Dnaja4: (TS23, RNA in situ) PMID:21267068
- Efhc1: (TS23, RNA in situ) PMID:21267068
- Rsph4a: (TS23, RNA in situ) PMID:21267068
- Prr32: (TS23, RNA in situ) PMID:21267068
- Slc4a2: (TS23, RNA in situ) PMID:21267068
- Matn2: (TS23, RNA in situ) PMID:21267068
- Slco1a4: (TS23, RNA in situ) PMID:21267068
- Cfap91: (TS23, RNA in situ) PMID:21267068
- Rnaset2b: (TS23, RNA in situ) PMID:21267068
- Abcg5: (TS23, RNA in situ) PMID:21267068
- Slc6a15: (TS23, RNA in situ) PMID:21267068
- Fech: (TS23, RNA in situ) PMID:21267068
- Mir449a: (TS23, RNA in situ) PMID:21267068
- Dnai3: (TS23, RNA in situ) PMID:21267068
- Tekt4: (TS23, RNA in situ) PMID:21267068
- Slc25a13: (TS23, RNA in situ) PMID:21267068
- Wdr90: (TS23, RNA in situ) PMID:21267068
- Kank1: (TS23, RNA in situ) PMID:21267068
- Aqp1: (TS23, RNA in situ) PMID:21267068
- Kdf1: (TS23, RNA in situ) PMID:21267068
- Slc39a12: (TS23, RNA in situ) PMID:21267068
- Cfap43: (TS23, RNA in situ) PMID:21267068
- Mir204: (TS23, RNA in situ) PMID:21267068
- Rsph3a: (TS23, RNA in situ) PMID:21267068
- Cfap263: (TS23, RNA in situ) PMID:21267068
- Col8a1: (TS23, RNA in situ) PMID:21267068
- Mib2: (TS21, knock-in reporter) PMID:17987667

Structure: metencephalon part of 4th ventricle choroid plexus
Identifier: EMAPA:17568
Parent terms: part of metencephalon roof; part of 4th ventricle choroid plexus
